Relations of Homo sapiens FASTKD5 in curated interaction databases, through Pathway Commons

FASTKD5 interacts with A4GNT (BioGRID) [PMID 33961781]; AARS2 (BioGRID) [PMID 34079125]; ACAD9 (BioGRID) [PMID 32877691]; ACAT1 (BioGRID) [PMID 32877691]; ACOT1 (BioGRID) [PMID 32877691]; ACOT2 (BioGRID) [PMID 32877691]; AFG3L2 (BioGRID) [PMID 32877691]; AK4 (BioGRID) [PMID 32877691]; AKAP1 (BioGRID) [PMID 34079125]; ALAS1 (BioGRID) [PMID 32877691]; ANK2 (IntAct) [PMID 26496610]; APLNR (BioGRID) [PMID 33961781]; AQP3 (BioGRID) [PMID 33961781]; ASXL1 (BioGRID) [PMID 32683582]; ATAD3A (BioGRID) [PMID 32877691]; ATL3 (IntAct/BioGRID) [PMID 26496610]; ATP5F1B (BioGRID) [PMID 32877691]; ATP5F1D (BioGRID) [PMID 32877691]; ATP5MF-PTCD1 (BioGRID) [PMID 32877691]; ATP5PB (BioGRID) [PMID 32877691]; ATP5PD (BioGRID) [PMID 32877691]; ATP5PF (BioGRID) [PMID 32877691]; ATP5PO (BioGRID) [PMID 32877691]; ATPAF1 (BioGRID) [PMID 32877691]; AUH (BioGRID) [PMID 32877691].
FASTKD5 interacts with BCL2L14 (IntAct/BioGRID) [PMID 30833792]; BCS1L (BioGRID) [PMID 32877691]; BRD1 (BioGRID) [PMID 31753913]; BRD7 (BioGRID) [PMID 30940648]; BSG (BioGRID) [PMID 33961781]; C1QBP (BioGRID) [PMID 32877691]; C9orf78 (BioGRID) [PMID 35241646]; CARS2 (BioGRID) [PMID 32877691]; CCDC85B (IntAct/BioGRID/HPRD) [PMID 16189514]; CCNF (BioGRID) [PMID 36114006]; CDC34 (BioGRID) [PMID 29564676]; CLEC4E (BioGRID) [PMID 33961781]; CLPB (BioGRID) [PMID 32877691]; CLPP (BioGRID) [PMID 31056398, 32628020, 32877691]; CLPX (BioGRID) [PMID 32877691]; COIL (BioGRID) [PMID 34079125]; COQ5 (BioGRID) [PMID 32877691]; COX4I1 (BioGRID) [PMID 32877691, 34079125]; COX8A (BioGRID) [PMID 34079125]; CS (BioGRID) [PMID 32877691, 34079125]; CUL3 (BioGRID) [PMID 35563538]; DAP3 (BioGRID) [PMID 32877691]; DBT (BioGRID) [PMID 32877691]; DDX24 (BioGRID) [PMID 32877691]; DHX30 (BioGRID) [PMID 32877691].
FASTKD5 interacts with DISC1 (IntAct) [PMID 31413325]; DLAT (BioGRID) [PMID 32877691]; DLST (BioGRID) [PMID 32877691]; DNAJA3 (BioGRID) [PMID 32877691]; ECHS1 (BioGRID) [PMID 32877691]; ECSIT (BioGRID) [PMID 32877691]; EGLN3 (BioGRID) [PMID 26972000]; ELAC2 (BioGRID) [PMID 32877691]; ERAL1 (BioGRID) [PMID 32877691]; ERLIN2 (BioGRID) [PMID 32877691]; ETFA (BioGRID) [PMID 32877691]; ETFB (BioGRID) [PMID 32877691]; EXD2 (BioGRID) [PMID 32877691]; FAHD1 (BioGRID) [PMID 33961781]; FASTKD1 (BioGRID) [PMID 32877691]; FASTKD2 (BioGRID) [PMID 32877691]; FBXO6 (BioGRID) [PMID 22268729]; FFAR1 (BioGRID) [PMID 33961781]; FHIP1A (IntAct) [PMID 34882091]; FHIP2B (IntAct) [PMID 34882091]; FPR1 (BioGRID) [PMID 33961781]; GATB (BioGRID) [PMID 32877691]; GATC (BioGRID) [PMID 32877691]; GATD3 (BioGRID) [PMID 32877691]; GFM1 (BioGRID) [PMID 32877691].
FASTKD5 interacts with GLS (BioGRID) [PMID 32877691]; GLUD1 (BioGRID) [PMID 32877691]; GPR182 (BioGRID) [PMID 33961781]; GPR45 (BioGRID) [PMID 33961781]; GPR55 (BioGRID) [PMID 33961781]; GRSF1 (BioGRID) [PMID 29395067, 32877691]; GZMH (BioGRID) [PMID 33961781]; HADH (BioGRID) [PMID 32877691]; HERC2 (BioGRID) [PMID 25476789]; HIF1AN (BioGRID) [PMID 26972000]; HINT2 (BioGRID) [PMID 32877691]; HNRNPUL1 (BioGRID) [PMID 32877691]; HSCB (BioGRID) [PMID 33957083]; HSDL2 (BioGRID) [PMID 32877691]; HSPD1 (BioGRID) [PMID 32877691]; HSPE1 (BioGRID) [PMID 32877691]; IARS2 (BioGRID) [PMID 32877691]; IDE (BioGRID) [PMID 32877691]; IGHM (BioGRID) [PMID 33961781]; IMMP2L (IntAct/BioGRID) [PMID 31617661]; IMMT (BioGRID) [PMID 32877691]; IRAK2 (IntAct/BioGRID) [PMID 21903422]; IVD (BioGRID) [PMID 32877691]; KCNH1 (IntAct/BioGRID) [PMID 25416956]; KGD4 (BioGRID) [PMID 32877691].
FASTKD5 interacts with KLRD1 (BioGRID) [PMID 33961781]; KRT18 (BioGRID) [PMID 34079125]; LARS2 (BioGRID) [PMID 32877691]; LETM1 (BioGRID) [PMID 32877691]; LMBR1L (BioGRID) [PMID 31073040]; LONP1 (BioGRID) [PMID 32877691]; LRPPRC (BioGRID) [PMID 32877691]; LRRC25 (BioGRID) [PMID 33961781]; LYRM4 (BioGRID) [PMID 32877691]; LYRM7 (BioGRID) [PMID 32877691]; MAPK14 (BioGRID) [PMID 36736316]; MAPK4 (IntAct/BioGRID) [PMID 23602568, 32707033, 33961781]; MAPK6 (IntAct) [PMID 29426014]; MASTL (IntAct/BioGRID) [PMID 26496610]; MCUR1 (BioGRID) [PMID 32877691]; MDH2 (BioGRID) [PMID 32877691]; METTL17 (BioGRID) [PMID 32877691]; MFSD4A (BioGRID) [PMID 33961781]; MGARP (BioGRID) [PMID 33961781]; MID2 (IntAct/BioGRID) [PMID 32296183]; MMAB (BioGRID) [PMID 32877691]; MOB1A (BioGRID) [PMID 35831314]; MRM3 (BioGRID) [PMID 32877691]; MRPL1 (BioGRID) [PMID 32877691]; MRPL12 (BioGRID) [PMID 32877691].
FASTKD5 interacts with MRPL13 (BioGRID) [PMID 32877691]; MRPL14 (BioGRID) [PMID 32877691]; MRPL15 (BioGRID) [PMID 32877691]; MRPL19 (BioGRID) [PMID 32877691]; MRPL20 (BioGRID) [PMID 32877691]; MRPL21 (BioGRID) [PMID 32877691]; MRPL24 (BioGRID) [PMID 32877691]; MRPL28 (BioGRID) [PMID 32877691]; MRPL37 (BioGRID) [PMID 32877691]; MRPL39 (BioGRID) [PMID 32877691]; MRPL4 (BioGRID) [PMID 32877691]; MRPL40 (BioGRID) [PMID 32877691]; MRPL41 (BioGRID) [PMID 32877691]; MRPL42 (BioGRID) [PMID 32877691]; MRPL43 (BioGRID) [PMID 32877691]; MRPL44 (BioGRID) [PMID 32877691]; MRPL45 (BioGRID) [PMID 32877691]; MRPL47 (BioGRID) [PMID 32877691]; MRPL48 (BioGRID) [PMID 32877691]; MRPL49 (BioGRID) [PMID 32877691]; MRPL50 (BioGRID) [PMID 32877691]; MRPL53 (BioGRID) [PMID 32877691]; MRPL58 (BioGRID) [PMID 32877691]; MRPL9 (BioGRID) [PMID 32877691]; MRPS10 (BioGRID) [PMID 32877691].
FASTKD5 interacts with MRPS11 (BioGRID) [PMID 32877691]; MRPS14 (BioGRID) [PMID 32877691]; MRPS16 (BioGRID) [PMID 32877691]; MRPS17 (BioGRID) [PMID 32877691]; MRPS18A (BioGRID) [PMID 32877691]; MRPS18B (BioGRID) [PMID 32877691]; MRPS18C (BioGRID) [PMID 32877691]; MRPS2 (BioGRID) [PMID 32877691]; MRPS21 (BioGRID) [PMID 32877691]; MRPS22 (BioGRID) [PMID 32877691]; MRPS23 (BioGRID) [PMID 32877691]; MRPS24 (BioGRID) [PMID 32877691]; MRPS25 (BioGRID) [PMID 32877691]; MRPS26 (BioGRID) [PMID 32877691]; MRPS27 (BioGRID) [PMID 32877691]; MRPS28 (BioGRID) [PMID 32877691]; MRPS30 (BioGRID) [PMID 32877691]; MRPS31 (BioGRID) [PMID 32877691]; MRPS33 (BioGRID) [PMID 32877691]; MRPS34 (BioGRID) [PMID 32877691]; MRPS35 (BioGRID) [PMID 32877691]; MRPS5 (BioGRID) [PMID 32877691]; MRPS6 (BioGRID) [PMID 32877691]; MRPS7 (BioGRID) [PMID 32877691]; MRPS9 (BioGRID) [PMID 32877691].
FASTKD5 interacts with MRRF (BioGRID) [PMID 32877691]; MTERF3 (BioGRID) [PMID 32877691]; MTIF2 (BioGRID) [PMID 32877691]; MTIF3 (BioGRID) [PMID 32877691]; MTNAP1 (BioGRID) [PMID 32877691]; MTPAP (BioGRID) [PMID 32877691]; MTRES1 (BioGRID) [PMID 32877691]; MTRF1 (BioGRID) [PMID 32877691]; MTRF1L (BioGRID) [PMID 32877691]; MTUS2 (IntAct/BioGRID) [PMID 29892012]; MYC (BioGRID) [PMID 35013218]; NCSTN (IntAct/BioGRID) [PMID 26496610]; NDUFA12 (BioGRID) [PMID 32877691]; NDUFA2 (BioGRID) [PMID 32877691]; NDUFA5 (BioGRID) [PMID 32877691]; NDUFA6 (BioGRID) [PMID 32877691]; NDUFA7 (BioGRID) [PMID 32877691]; NDUFA9 (BioGRID) [PMID 32877691]; NDUFAF1 (BioGRID) [PMID 32877691]; NDUFAF2 (BioGRID) [PMID 32877691]; NDUFAF3 (BioGRID) [PMID 32877691]; NDUFAF4 (BioGRID) [PMID 32877691]; NDUFAF5 (BioGRID) [PMID 32877691]; NDUFS1 (BioGRID) [PMID 32877691]; NDUFS2 (BioGRID) [PMID 32877691].
FASTKD5 interacts with NDUFS3 (BioGRID) [PMID 32877691]; NDUFS4 (BioGRID) [PMID 32877691]; NDUFS6 (BioGRID) [PMID 32877691]; NDUFS7 (BioGRID) [PMID 32877691]; NDUFS8 (BioGRID) [PMID 32877691]; NDUFV1 (BioGRID) [PMID 32877691]; NDUFV2 (BioGRID) [PMID 32877691]; NDUFV3 (BioGRID) [PMID 32877691]; NEFM (BioGRID) [PMID 34079125]; NFS1 (BioGRID) [PMID 32877691]; NIPSNAP1 (BioGRID) [PMID 32877691]; NLRX1 (IntAct/BioGRID) [PMID 21903422]; NME4 (BioGRID) [PMID 32877691]; NNT (BioGRID) [PMID 32877691]; NPTN (BioGRID) [PMID 33961781]; NPY2R (IntAct/BioGRID) [PMID 28514442, 33961781]; NR2C2 (BioGRID) [PMID 30463901]; NT5DC2 (BioGRID) [PMID 32877691]; NTRK1 (BioGRID) [PMID 25921289]; NUDT19 (BioGRID) [PMID 32877691]; OGDH (BioGRID) [PMID 32877691]; P2RY8 (BioGRID) [PMID 33961781]; PAM16 (BioGRID) [PMID 32877691]; PDHA1 (BioGRID) [PMID 32877691, 34079125]; PDHB (BioGRID) [PMID 32877691].
FASTKD5 interacts with PDK1 (BioGRID) [PMID 32877691]; PDK3 (BioGRID) [PMID 32877691]; PDPR (BioGRID) [PMID 32877691]; PEX3 (BioGRID) [PMID 34079125]; PHB1 (BioGRID) [PMID 32877691]; PLEKHA4 (BioGRID) [PMID 31091453]; PMPCA (BioGRID) [PMID 32877691]; PMPCB (BioGRID) [PMID 32877691]; PNPT1 (BioGRID) [PMID 32877691]; POLDIP2 (BioGRID) [PMID 32877691]; POLG (BioGRID) [PMID 32877691]; POLR1G (BioGRID) [PMID 34079125]; POLRMT (BioGRID) [PMID 32877691]; POU5F1 (BioGRID) [PMID 26687479]; PPA2 (BioGRID) [PMID 32877691]; PPIF (BioGRID) [PMID 32877691]; PPP4R1 (IntAct/BioGRID) [PMID 26496610]; PRKN (BioGRID) [PMID 35509820]; PTCD3 (BioGRID) [PMID 32877691]; PYCR1 (BioGRID) [PMID 32877691]; PYCR2 (BioGRID) [PMID 32877691]; QRSL1 (BioGRID) [PMID 32877691]; RHOA (BioGRID) [PMID 31871319]; RHOB (BioGRID) [PMID 34079125]; RHOG (BioGRID) [PMID 31871319].
FASTKD5 interacts with RNF4 (BioGRID) [PMID 29180619]; RPUSD4 (BioGRID) [PMID 32877691]; RTN4IP1 (BioGRID) [PMID 32877691]; SCRIB (IntAct) [PMID 29144123, 30126976]; SGCA (BioGRID) [PMID 33961781]; SHMT2 (BioGRID) [PMID 32877691]; SIRT4 (IntAct) [PMID 25525879]; SLC30A9 (BioGRID) [PMID 32877691]; SLIRP (BioGRID) [PMID 32877691]; SSBP1 (BioGRID) [PMID 32877691]; STAU1 (BioGRID) [PMID 30948266]; STK16 (BioGRID) [PMID 33961781]; STOML2 (BioGRID) [PMID 32877691]; SUCLA2 (BioGRID) [PMID 32877691]; SUPV3L1 (BioGRID) [PMID 32877691]; TACO1 (BioGRID) [PMID 32877691]; TBRG4 (BioGRID) [PMID 32877691]; THEM4 (BioGRID) [PMID 32877691]; TIMM44 (BioGRID) [PMID 32877691]; TIMMDC1 (BioGRID) [PMID 32877691]; TIPARP (BioGRID) [PMID 35439318]; TMEM59 (BioGRID) [PMID 33961781]; TRAP1 (BioGRID) [PMID 32877691, 34079125]; TRIM27 (IntAct/BioGRID) [PMID 32296183]; TRIM66 (BioGRID) [PMID 31753913].
FASTKD5 interacts with TRIM67 (BioGRID) [PMID 36215168]; TRMT10C (BioGRID) [PMID 32877691]; TRMT61B (IntAct/BioGRID) [PMID 29568061]; TRUB2 (BioGRID) [PMID 32877691]; TSFM (BioGRID) [PMID 32877691]; TUBG1 (IntAct/BioGRID) [PMID 26496610]; TUFM (BioGRID) [PMID 32877691]; UBAC2 (BioGRID) [PMID 32877691]; UBE2K (IntAct) [PMID 32814053]; UNC93B1 (BioGRID) [PMID 21903422]; UQCC1 (BioGRID) [PMID 32877691]; VARS2 (BioGRID) [PMID 32877691]; VSIG4 (BioGRID) [PMID 33961781]; VWA8 (BioGRID) [PMID 32877691]; WDR5 (BioGRID) [PMID 33022573]; YARS2 (BioGRID) [PMID 33961781]; YPEL5 (IntAct/BioGRID) [PMID 26496610]; ZNF330 (BioGRID) [PMID 34079125]; ZRANB1 (BioGRID) [PMID 35944360].
FASTKD5 is in a complex with DDX28 (CORUM) [PMID 25683715]; DHX30 (CORUM) [PMID 25683715]; FASTKD2 (CORUM) [PMID 25683715]; GRSF1 (CORUM) [PMID 25683715].